# zymogen granule

Organism: Homo sapiens
Source: Harmonizome dataset GO Cellular Component Annotations 2023
Set type: cellular component
Association: gene-cellular component associations from curated gene annotations
Measurement: association by literature curation

A membrane-bounded, cytoplasmic secretory granule found in enzyme-secreting cells and visible by light microscopy. Contain zymogen, an inactive enzyme precursor, often of a digestive enzyme. (Gene Ontology, GO_0042588)

Genes (7):
CUZD1, SLC30A2, TMED2, GP2, DMBT1, TMED10, VAMP2

Link: http://amigo.geneontology.org/amigo/term/GO:0042588
